# lung small cell carcinoma

Organism: Drosophila melanogaster
Source: Alliance of Genome Resources disease annotations
Evidence codes: IEA electronic annotation

A lung carcinoma that has material basis in primitive-appearing cells that are smaller than normal cells and is located in the lung.

Associated genes (43):
- Axn (Axin): implicated via orthology, IEA based on AXIN2 (Hsa)
- babo (baboon): implicated via orthology, IEA based on ACVR1B (Hsa)
- CG7560 (uncharacterized protein): implicated via orthology, IEA based on MTHFR (Hsa)
- CycD (Cyclin D): implicated via orthology, IEA based on CCND1 (Hsa)
- Cyp12a4 (Cytochrome P450 12a4): implicated via orthology, IEA based on CYP24A1 (Hsa)
- Cyp12a5 (Cytochrome P450 12a5): implicated via orthology, IEA based on CYP24A1 (Hsa)
- Cyp12b2 (Cytochrome P450 12b2): implicated via orthology, IEA based on CYP24A1 (Hsa)
- Cyp12c1 (Cytochrome P450 12c1): implicated via orthology, IEA based on CYP24A1 (Hsa)
- Cyp12d1-d (Cytochrome P450 12d1 distal): implicated via orthology, IEA based on CYP24A1 (Hsa)
- Cyp12d1-p (Cytochrome P450 12d1 proximal): implicated via orthology, IEA based on CYP24A1 (Hsa)
- Cyp12e1 (Cytochrome P450 12e1): implicated via orthology, IEA based on CYP24A1 (Hsa)
- Cyp301a1 (Cytochrome P450 301a1): implicated via orthology, IEA based on CYP24A1 (Hsa)
- Cyp49a1 (Cytochrome P450 49a1): implicated via orthology, IEA based on CYP24A1 (Hsa)
- dap (dacapo): marker via orthology, IEA based on CDKN1B (Hsa)
- E2f1 (E2F transcription factor 1): marker via orthology, IEA based on E2F1 (Hsa) | implicated via orthology, IEA based on E2F1 (Hsa)
- eEF2 (eukaryotic translation elongation factor 2): marker via orthology, IEA based on EEF2 (Hsa)
- Fak (Focal adhesion kinase): marker via orthology, IEA based on PTK2 (Hsa) | implicated via orthology, IEA based on PTK2 (Hsa)
- fkh (fork head): marker via orthology, IEA based on FOXA1 (Hsa)
- glob1 (globin 1): implicated via orthology, IEA based on HBB (Hsa)
- Hsc70-1 (Heat shock protein 70 cognate 1): implicated via orthology, IEA based on HSPA1B (Hsa)
- kug (kugelei): implicated via orthology, IEA based on FAT1 (Hsa)
- LanA (Laminin A): implicated via orthology, IEA based on LAMA3 (Hsa)
- LanB2 (Laminin B2): implicated via orthology, IEA based on LAMC2 (Hsa)
- Max (Max): implicated via orthology, IEA based on MAX (Hsa)
- mTor (mechanistic Target of rapamycin): implicated via orthology, IEA based on MTOR (Hsa)
- mys (myospheroid): marker via orthology, IEA based on ITGB1 (Hsa)
- nAChRalpha1 (nicotinic Acetylcholine Receptor alpha1): marker via orthology, IEA based on CHRNA5 (Hsa)
- nAChRalpha3 (nicotinic Acetylcholine Receptor alpha3): marker via orthology, IEA based on CHRNA3 (Hsa), CHRNA5 (Hsa), CHRNB4 (Hsa) | implicated via orthology, IEA based on CHRNA3 (Hsa)
- nAChRalpha4 (nicotinic Acetylcholine Receptor alpha4): marker via orthology, IEA based on CHRNA5 (Hsa)
- nAChRbeta1 (nicotinic Acetylcholine Receptor beta1): marker via orthology, IEA based on CHRNA5 (Hsa), CHRNB4 (Hsa)
- nAChRbeta2 (nicotinic Acetylcholine Receptor beta2): marker via orthology, IEA based on CHRNA5 (Hsa)
- p53 (p53): implicated via orthology, IEA based on TP73 (Hsa)
- Pi3K21B (Pi3K21B): implicated via orthology, IEA based on PIK3R1 (Hsa)
- polybromo (polybromo): implicated via orthology, IEA based on PBRM1 (Hsa)
- Pvr (PDGF- and VEGF-receptor related): marker via orthology, IEA based on CSF1R (Hsa)
- Ranbp21 (Ranbp21): implicated via orthology, IEA based on XPO5 (Hsa)
- rictor (rapamycin-insensitive companion of Tor): marker via orthology, IEA based on RICTOR (Hsa)
- Skp2 (S-phase kinase-associated protein 2): marker via orthology, IEA based on SKP2 (Hsa)
- tefu (telomere fusion): implicated via orthology, IEA based on ATM (Hsa)
- TrpA1 (Transient receptor potential cation channel A1): marker via orthology, IEA based on TRPA1 (Hsa)
- trr (trithorax-related): implicated via orthology, IEA based on KMT2D (Hsa)
- Utx (Utx histone demethylase): implicated via orthology, IEA based on KDM6A (Hsa)
- XNP (XNP): implicated via orthology, IEA based on ATRX (Hsa)

Identifier: DOID:5409
Synonyms: oat cell carcinoma of lung; oat cell lung cancer; small cell cancer of the lung; small cell carcinoma of lung; small cell lung cancer; small cell neuroendocrine carcinoma
Parent terms: is a small cell carcinoma; is a neuroendocrine carcinoma; is a bronchus carcinoma; is a lung carcinoma
